white sponge nevus 2
Homo sapiens, GenCC gene-disease validity submissions

Identifier: MONDO:0014346

Genes (1):
- KRT13 (keratin 13): moderate (autosomal dominant, Ambry Genetics); strong (autosomal dominant, Labcorp Genetics (formerly Invitae)) PMID:7493031 PMID:10561721; strong (autosomal dominant, PanelApp Australia) PMID:7493031 PMID:14600690
